positive regulation of telomerase catalytic core complex assembly (GO:1904884)
Homo sapiens, miEAA, GO Annotations indirect mature

microRNAs (75):
hsa-miR-6840-3p, hsa-miR-18a-3p, hsa-miR-101-5p, hsa-miR-4438, hsa-miR-4695-5p, hsa-miR-181a-5p, hsa-miR-7155-3p, hsa-miR-432-5p, hsa-miR-3144-3p, hsa-miR-186-3p, hsa-miR-8070, hsa-miR-30e-5p, hsa-miR-101-3p, hsa-miR-100-5p, hsa-miR-3136-3p, hsa-miR-1910-3p, hsa-miR-30c-5p, hsa-miR-378a-5p, hsa-miR-7160-5p, hsa-miR-4768-3p, hsa-miR-1306-5p, hsa-miR-421, hsa-miR-30d-5p, hsa-miR-30b-5p, hsa-miR-18a-5p,
hsa-miR-6759-3p, hsa-miR-92a-3p, hsa-miR-223-3p, hsa-miR-30a-5p, hsa-miR-383-5p, hsa-miR-185-5p, hsa-miR-1279, hsa-miR-5007-3p, hsa-miR-3133, hsa-miR-4537, hsa-miR-3929, hsa-miR-1827, hsa-miR-203a-3p, hsa-miR-26a-5p, hsa-miR-302f, hsa-miR-376c-3p, hsa-miR-6746-5p, hsa-miR-6884-5p, hsa-miR-19b-3p, hsa-miR-665, hsa-miR-4454, hsa-miR-543, hsa-miR-4747-3p, hsa-miR-4478, hsa-miR-6771-5p,
hsa-miR-650, hsa-miR-181c-5p, hsa-miR-219b-3p, hsa-miR-377-3p, hsa-miR-218-5p, hsa-let-7f-5p, hsa-miR-4262, hsa-miR-106a-5p, hsa-miR-3612, hsa-miR-181d-5p, hsa-miR-18b-5p, hsa-miR-6511a-5p, hsa-miR-2467-3p, hsa-miR-6893-5p, hsa-miR-7151-3p, hsa-miR-6504-3p, hsa-miR-485-5p, hsa-miR-374a-5p, hsa-miR-572, hsa-miR-4722-5p, hsa-miR-181b-5p, hsa-miR-940, hsa-miR-4649-3p, hsa-miR-4735-3p, hsa-miR-6808-5p
